# PMC7069723-elife-54224-supp2.xlsx-Sorted P 0 05 FC 1 5 SYNGO-UP SYN

Organism: Homo sapiens
Source: Enrichr library Rummagene signatures
Set type: gene sets mined from supplementary tables of open-access papers
Resource: https://rummagene.com/

Labelled up (11):
APP, BSN, CACNA1A, EPHA4, LRRTM3, NRXN1, RPL7, SFPQ, SLC17A6, SRCIN1, SYT11

Study: PMC7069723
